Organism: Gallus gallus
Source: Gene Ontology annotations
Aspect: biological process
Evidence codes: IBA biological aspect of ancestor; IEA electronic annotation

Genes annotated directly (6):
- AK1 (adenylate kinase 1): involved in, IEA
- AK4 (adenylate kinase 4): involved in, IBA; IEA
- AK3 (adenylate kinase 3): involved in, IBA; IEA
- AK2 (adenylate kinase 2): involved in, IEA
- AMPD2 (adenosine monophosphate deaminase 2): involved in, IBA; IEA
- AMPD1 (adenosine monophosphate deaminase 1): involved in, IBA

Further genes annotated to more specific terms (15):
- ADSS2 (adenylosuccinate synthase 2)
- ATIC (5-aminoimidazole-4-carboxamide ribonucleotide formyltransferase/IMP cyclohydrolase)
- NT5C1A (5'-nucleotidase, cytosolic IA)
- NUDT2 (nudix hydrolase 2)
- ADK (adenosine kinase)
- NT5E (5'-nucleotidase ecto)
- APRTL (adenine phosphoribosyltransferase like)
- GART (phosphoribosylglycinamide formyltransferase, phosphoribosylglycinamide synthetase, phosphoribosylaminoimidazole synthetase)
- NT5C1B (5'-nucleotidase, cytosolic IB)
- ADA (adenosine deaminase)
- ADSL (adenylosuccinate lyase)
- PPAT (phosphoribosyl pyrophosphate amidotransferase)
- ADSS1 (adenylosuccinate synthase 1)
- XDH (xanthine dehydrogenase)
- APRT (adenine phosphoribosyltransferase)

GO term: AMP metabolic process
The chemical reactions and pathways involving AMP, adenosine monophosphate.
Identifier: GO:0046033
Synonyms: AMP metabolism
Parent terms: is a purine ribonucleotide metabolic process; is a purine ribonucleoside monophosphate metabolic process
Child terms with annotated genes: AMP biosynthetic process (11); AMP catabolic process (5)
